Organism: Canis lupus familiaris
Source: Gene Ontology annotations
Aspect: biological process
Evidence codes: IEA electronic annotation

Genes annotated directly (2):
- LHX1 (LIM homeobox 1): involved in, IEA
- PRICKLE1 (prickle planar cell polarity protein 1): involved in, IEA

GO term: primitive streak formation
The developmental process pertaining to the initial formation of the primitive streak from unspecified parts. The primitive streak is a ridge of cells running along the midline of the embryo where the mesoderm ingresses. It defines the anterior-posterior axis.
Identifier: GO:0090009
Parent terms: is a anatomical structure formation involved in morphogenesis; part of gastrulation with mouth forming second; part of anterior/posterior axis specification
